PMC2896697-425939.f1.xls-UP-hsa-mir-744
Homo sapiens, Enrichr library Rummagene signatures

Study: PMC2896697
Set type: gene sets mined from supplementary tables of open-access papers
Resource: https://rummagene.com/

Labelled up (18):
ARL4C CSMD2 CYP4F22 GRIN2D JUNB KCNAB3 KLC2 LRP3 NRGN PHLDB3 PPFIA3 SH3BGRL3 SPTBN4 TGFB1 UBE2L3 UBE2L5 VPS37D ZNF385A
